rno-miR-455-5p
Rattus norvegicus, miRDB v6.0

Method: targets predicted by MirTarget, scored from 50 to 100; a score above 80 is most likely real

Predicted targets, score 80 to 90 (23):
B3gat3 Brd1 Cdc50a Eci2 Il36rn Kdsr Leprot Lrp2 Nlrp10 Nsun4 Prelid1 Ptpra Rin2 RT1-Da Tjp1 Tmem163 Tshz3 Ttc17 Ttpa Usp9x Vcan Vps13d Zfp709l1

Predicted targets, score 90 to 100 (9):
- Acox2 (acyl-CoA oxidase 2)
- Clock (clock circadian regulator)
- Cacnb4 (calcium voltage-gated channel auxiliary subunit beta 4)
- Dcaf5 (DDB1 and CUL4 associated factor 5)
- Tpcn1 (two pore segment channel 1)
- Aqp4 (aquaporin 4)
- Akap14 (A-kinase anchoring protein 14)
- Gdap2 (ganglioside-induced differentiation-associated-protein 2)
- Mylip (myosin regulatory light chain interacting protein)
